Set: GOBP_ANTIMICROBIAL_PEPTIDE_BIOSYNTHETIC_PROCESS
Species: Mus musculus
Database: MSigDB 2026.2.Mm, GO biological process
Description: antimicrobial peptide biosynthetic process
Exact source: GO:0002777

Members (7):
Elane, Fam3d, Klk5, Klk7, Lgals4, Mmp7, Nod2
